DisGeNET
Organism: Homo sapiens
Source: Enrichr
Each entry lists genes associated with a disease.

## Increased diameter of foramen magnum
Genes: GPSM2, CREBBP, RAB23, EP300, FLNA, RUNX2

## Increased endomysial connective tissue
Genes: COL6A1, MYOT, COL12A1, COL6A3, COL6A2, TOR1AIP1

## Increased fibular diameter
Genes: SHH, SLC35D1, GPC6, INPPL1, LMBR1

## Increased mean corpuscular volume
Genes: RPL5, CBLIF, RPL11, KCNN4, KIF23, MMADHC, RPS24

## Increased mean platelet volume
Genes: ACTN1, FLNA, MYH9, SC5D, GP1BB, GP1BA, GP9

## Increased megakaryocyte count
Genes: MPL, TET2, CALR, SH2B3, TP53, JAK2

## Increased neuronal autofluorescent lipopigment
Genes: CLN5, CLN3, PPT1, TPP1, CLN8, CTSD, CLN6

## Increased nuchal translucency
Genes: BUB1B, BMPER, TRIP13, BUB3, DHCR7, BUB1, FGFR3, CEP57

## Increased ossification of calvarial bones
Genes: COL1A1, IDUA, COX4I2, PRKAR1A, AKT1, PTEN

## Increased plasma renin activity
Genes: SCNN1G, SLC26A3, SLC12A1, SCNN1B, SCNN1A, CLCNKB, KCNJ1, NR3C2

## Increased serum bile acid concentration
Genes: TJP2, EPHX1, ATP8B1, TALDO1, BAAT

## Increased urinary potassium
Genes: SLC12A1, BSND, CLCNKB, CLCNKA, KCNJ1

## Increased vertebral height
Genes: CUL7, CCDC8, TRPV4, MAN2B1, OBSL1, FGFR3

## Indifference to Pain, Congenital, Autosomal Recessive
Genes: SCN11A, SCN9A, PRDM1, MMP9, PRDM12

## Ineffective erythropoiesis
Genes: SEC23B, COX4I2, CDIN1, KLF1, RPL26, GATA1

## Infant length
Genes: ACAN, MTMR11, ZNFX1, HHIP, ZBTB38, IGF2BP3, SKIC2

## Infantile Colic
Genes: IL17A, PRSS16, PPARG, MT-CO2, NOD2, TYMS, PTGS2

## Infantile encephalopathy
Genes: STXBP1, CCDC88A, ZNHIT3, MDH2, D2HGDH, NAXE, GCDH, TSEN54

## Infantile fibrosarcoma
Genes: NTRK3, PTHLH, BCL6, CD6, NTF3, BRAF, ETV6

## Infantile hemangioma
Genes: AKT1, CASP3, MIR382, SERPINF1, MCL1

## Infantile myofibromatosis
Genes: DES, NOTCH3, PDGFRB, S100A1, VIM, S100B

## Infected ascites
Genes: PIK3CB, PIK3CA, CCL2, PIK3CD, MAPK14, PIK3CG

## Infection - suppurative
Genes: CXCL8, IL1B, MYOM2, SLC9A6, IL12B, NR0B2, PTPN6

## Infection by Wuchereria bancrofti
Genes: TRBV20OR9-2, GGTLC1, HSPA8, LOC102724197, TNFRSF1B

## Infection of ear
Genes: IL10, IL6, SERPINE1, HLA-DPB1, IGF1, TNF, MBL2, TLR4

## Infections, Parvovirus
Genes: SNRPN, STMN1, SMN1, SMN2, SNURF, HLA-DRB1

## Infectious colitis
Genes: HSPA5, BDNF, LCN2, PPARG, HSPA4, ABCG2

## Influenza A/H5N1
Genes: ACE2, SARS1, PTPN11, AGT, IVNS1ABP

## Influenza-like symptoms
Genes: IFNA13, FRMD7, IL6, IFNA1, TPMT, ITPA, ZMYND10, CFTR

## Inherited Peripheral Neuropathy
Genes: GJB1, HINT1, SPTLC2, PRPS1, PMP22, GDAP1, DNM2, DYNC1H1

## Inherited bone marrow failure syndrome
Genes: SDS, DKC1, RPS19, TERT, DNAJC21, TERC, TINF2, SBDS

## Insulin resistance - type A
Genes: LMNA, INSR, HSP90AA1, IGFBP3, CALR

## Interleukin 1 Receptor Antagonist Measurement
Genes: DNAH11, MEGF11, IL38, KANK4, SPAG16

## Interleukin 17 Measurement
Genes: ZNF276, KLF7, ADCK1, ANKS1B, PDIA5

## Intermediate Grade Ductal Breast Carcinoma In Situ
Genes: CCND1, ERBB2, SLC2A1, CA9, KLK10

## Intermediate Maple Syrup Urine Disease
Genes: BCKDHB, BCKDHA, DBT, PPM1K, BCAT2

## Intermenstrual heavy bleeding
Genes: FGB, FGG, ARMC5, GNAS, FGA, VEGFA

## Intermittent Explosive Disorder
Genes: CSF2, FOSB, HTR1B, DRD2, LAMC2, DRD3

## Intermittent Maple Syrup Urine Disease
Genes: BCKDHB, BCKDHA, DBT, PPM1K, BCAT2

## Intermittent diarrhea
Genes: G6PC1, TYMP, DAXX, ATRX, COG4, GATA6, B2M, POLG

